Organism: Homo sapiens
Source: Harmonizome dataset HMDB Metabolites of Enzymes
Set type: metabolite
Association: protein-metabolite associations by manual literature curation
Measurement: association by literature curation

Genes (77):
- CHPT1 (choline phosphotransferase 1)
- ATP10A (ATPase phospholipid transporting 10A (putative))
- SGMS2 (sphingomyelin synthase 2)
- LYPLA2 (lysophospholipase 2)
- ATP8B3 (ATPase phospholipid transporting 8B3)
- PLA2G10 (phospholipase A2 group X)
- ATP8B4 (ATPase phospholipid transporting 8B4 (putative))
- CHKA (choline kinase alpha)
- LYPLA1 (lysophospholipase 1)
- PLA2G2C (phospholipase A2 group IIC)
- PLA2G5 (phospholipase A2 group V)
- MOGAT2 (monoacylglycerol O-acyltransferase 2)
- ARFGAP1 (ARF GTPase activating protein 1)
- ATP8A1 (ATPase phospholipid transporting 8A1)
- LPCAT1 (lysophosphatidylcholine acyltransferase 1)
- PLA2G4C (phospholipase A2 group IVC)
- PLSCR1 (phospholipid scramblase 1)
- PLA2G12B (phospholipase A2 group XIIB)
- ATP11B (ATPase phospholipid transporting 11B (putative))
- PLA2G1B (phospholipase A2 group IB)
- PLA2G4F (phospholipase A2 group IVF)
- PCYT1A (phosphate cytidylyltransferase 1A, choline)
- APOA5 (apolipoprotein A5)
- ATP9A (ATPase phospholipid transporting 9A)
- PITPNM1 (phosphatidylinositol transfer protein membrane associated 1)
- PLSCR3 (phospholipid scramblase 3)
- LRAT (lecithin retinol acyltransferase)
- PEBP4 (phosphatidylethanolamine binding protein 4)
- PLA2G2E (phospholipase A2 group IIE)
- PLA2G4D (phospholipase A2 group IVD)
- PLSCR4 (phospholipid scramblase 4)
- PLD6 (phospholipase D family member 6)
- CLC (Charcot-Leyden crystal galectin)
- ATP8A2 (ATPase phospholipid transporting 8A2)
- PTDSS1 (phosphatidylserine synthase 1)
- PLA2G2D (phospholipase A2 group IID)
- PEBP1 (phosphatidylethanolamine binding protein 1)
- PLSCR2 (phospholipid scramblase 2)
- ATP8B2 (ATPase phospholipid transporting 8B2)
- PCYT1B (phosphate cytidylyltransferase 1B, choline)
- LPCAT3 (lysophosphatidylcholine acyltransferase 3)
- PLD3 (phospholipase D family member 3)
- ATP10D (ATPase phospholipid transporting 10D (putative))
- LCAT (lecithin-cholesterol acyltransferase)
- LPCAT2 (lysophosphatidylcholine acyltransferase 2)
- PITPNB (phosphatidylinositol transfer protein beta)
- PLB1 (phospholipase B1)
- PLTP (phospholipid transfer protein)
- PLSCR5 (phospholipid scramblase family member 5)
- ATP10B (ATPase phospholipid transporting 10B (putative))
- CEPT1 (choline/ethanolamine phosphotransferase 1)
- PLA2G6 (phospholipase A2 group VI)
- PITPNM2 (phosphatidylinositol transfer protein membrane associated 2)
- SGMS1 (sphingomyelin synthase 1)
- PCTP (phosphatidylcholine transfer protein)
- PLA2G12A (phospholipase A2 group XIIA)
- PLA2G3 (phospholipase A2 group III)
- PEMT (phosphatidylethanolamine N-methyltransferase)
- PITPNA (phosphatidylinositol transfer protein alpha)
- PLA2G2F (phospholipase A2 group IIF)
- ATP8B1 (ATPase phospholipid transporting 8B1)
- PLA2G4E (phospholipase A2 group IVE)
- PLA2G4B (phospholipase A2 group IVB)
- PITPNM3 (PITPNM family member 3)
- ATP11A (ATPase phospholipid transporting 11A)
- PLA2G4A (phospholipase A2 group IVA)
- PNPLA6 (patatin like domain 6, lysophospholipase)
- PLD4 (phospholipase D family member 4)
- BDH1 (3-hydroxybutyrate dehydrogenase 1)
- PLCD3 (phospholipase C delta 3)
- PLD1 (phospholipase D1)
- SCGB1A1 (secretoglobin family 1A member 1)
- ATP11C (ATPase phospholipid transporting 11C (ATP11C blood group))
- PLA2G2A (phospholipase A2 group IIA)
- PLD2 (phospholipase D2)
- PLA2G15 (phospholipase A2 group XV)
- ABCB4 (ATP binding cassette subfamily B member 4)

Gene list: PC(18:0/22:4(7Z,10Z,13Z,16Z))
Link: http://www.hmdb.ca/metabolites/HMDB08054
